Transcription factor: LMNB1 (lamin B1)
Organism: Homo sapiens
Source: TFLink, small- and large-scale evidence (part 2 of 2)

Targets, continued:
EFTUD2 NKAPL PHF11 SERPINH1 CACNA1E PLAG1 ARMH4 CDNF TSR2 SPX MUC12 EEA1 IL7 FAM110C NEDD4 CETP CYRIA FGA LRRC7 FGD4 GAL3ST4 EFCAB12 PIP4K2A SPATS2 COG3
ATP13A4 AHSA1 MRPL19 TOGARAM2 GRHPR TREX2 USP3 CES2 MECR PTGS2 FAM149B1 TBC1D31 FMO4 NGDN ZXDA IFNGR2 NAPEPLD SERPINA11 LPAR4 CCDC149 RNF213 C2CD2 MNS1 NPHP3 USP37
GRM8 FAM227B PRR27 GALNT1 UBE2C PAFAH1B1 PCNX4 PLPP1 TDRD10 MAGEA10 SCAF4 ENC1 MOV10 EPHA10 NCALD IFNA14 AZIN1 MRPL24 MYO5B RBMXL2 COX17 RTBDN NUDT21 SPTA1 NDRG3
HNMT IL32 ERC1 CLK4 EID2B SEPTIN11 CENPE SS18 MGST3 ZBTB26 TEX47 AP3B2 LTBP1 AKR1C1 ERI3 NCOA1 DDC C1RL AP2M1 CFAP43 HUWE1 BBS1 RPL4 C3orf62 SASH1
OR10K1 TOPAZ1 GSR TRMT44 RAP1B ASPA SPINT3 ZNF639 PRR4 ZNF383 UBE2E3 ANOS1 COQ5 ACOT9 ACSBG2 RIMBP2 NSMCE2 LCAT PHC3 IKBKB SLC13A1 FLRT3 MATN4 KAT7 CES5A
IGF2 RPL36A ACOXL TRPM8 MLLT10 RPL23 NUDT9 MRPL46 DDX10 SLC41A2 ANKS1B SMARCAL1 IGLV1-44 SYNDIG1 ATPAF1 CCPG1 L3MBTL4 BTBD7 EDAR SPTSSB CEP104 NCOA6 SMARCE1 ARCN1 STT3B
SLC6A17 NLRP9 ANKS6 ABCD3 TFAP2A NCAM1 TNRC6A ZNF121 ASB5 PRIMA1 SREBF1 RPS23 LGALS8 NDFIP1 GLCCI1 FRMD4B TRPM1 CYP2J2 CTR9 ATP11A PRG2 TMEM18 PHKB SLC26A3 WDR11
DCST2 SRGAP1 WDR25 SPN FPGT NEK3 ILF3 GC LZTR1 PKHD1 ZNF221 OSCP1 COL25A1 PDHA1 DLG5 GLRB SLC66A3 ARHGEF6 NKX3-1 MGAT4C KRTAP20-4 VSTM1 DDI1 KRT39 SLC35A3
TANGO6 BEST4 FOXN3 ZBTB43 NPSR1 SGCD SPATA22 PSME4 GPALPP1 DMXL2 INTS12 HK3 DEFB131B PSMC2 SAMD4B CC2D2B CSMD1 USP28 AKAP8L PIP SECISBP2 OR13J1 HTR5A RNF217 DTD1
IGLV3-19 PWP1 PIP5K1A YARS1 MRPL32 ATP13A1 PSMB5 LCE1F SCFD1 LONP2 RUNDC3B USP26 BTN2A1 SLC4A8 ANKRD62 MRPL22 CNDP1 NIPAL2 PLEKHA6 PBLD PIWIL1 NBR1 GLUL WDFY1 FN1
TGFB2 ELOA3DP H1-3 TRIM2 GOLGA5 WDR83OS TPM4 TSPAN4 SBF2 ABCA13 GNLY ASB9 GRAMD1C WASHC4 FAM193A TAF1 HEBP1 GUCA2A MX1 TRPS1 ABAT HOMER2 EGLN2 PDSS1 PDPR
AMPD2 FAM114A1 PAXBP1 CSNK2B APOE ZNHIT3 FKBP9 TPD52 SFTA3 TRAJ57 FAM177B POLG TUBD1 DBNL BRD8 PIGN PACC1 KLRB1 CPEB1 DEFB135 TYW1 PKIG CLEC4E CASP2 OLA1
PKNOX2 GNL2 RLN2 SLX4IP GPR84 DHX36 CHTF8 CAPN2 BANP ESR1 IFI27 EMC1 LARGE1 FAM153B UBE4B ALS2 GPM6A TRIM5 HOXC5 ZNF461 IQUB INTS6 ARHGAP10 RSL1D1 ZNF136
PPP1R17 ELOVL2 CCDC59 CRYBG1 ANKRD13C FCRL5 BRD3OS OR5A1 RRAS2 SPACA1 DAAM1 KIF2C TXLNG DYNLT2B ZNF528 ANLN ZNF611 RPS6KB1 GLMN CCDC93 ZNF516 GSTA1 KLK9 SLC22A7 EHHADH
FGF13 FSHB CNOT9 GLS DGKB TENM4 EFCAB7 A2ML1 MRPS16 OR2L13 TMEM131L GLRX REPS1 EMG1 OTUD4 SFPQ VOPP1 PRLR AGK SORT1 OCSTAMP SLC43A2 EPG5 OR13C3 UBE2S
TRIM29 SDCBP2 FAM8A1 POU2AF1 COPZ1 FAM135A GPCPD1 IRF4 GEMIN5 PPP6R3 TRPM6 OAS1 PAX3 SLPI MISFA TYMS DEF8 HSP90AB1 ARFGEF2 GAR1 ARHGAP40 GLO1 USP4 HMGCL STAC2
BNIP2 OR7G1 GIGYF2 FLII MYO1E QTRT2 ADGRA3 LUC7L3 ACTG2 DMXL1 ARID4A DMD CFAP54 ZNF207 EDNRB TENM3 MRPS24 MT-ND6 STON2 DEPDC1 DENND1B LIN54 IGLJ4 PISD OSTM1
SPP1 ZFP90 DDX52 FLG THEM4 ZNF706 SBK3 FAF1 FRMPD4 ZNF701 ANKRD10 EPB41 LBR TCF4 PPP4R1 RHOQ ZNF345 MAPKAPK5 IGHV6-1 AARSD1 PPP2R1B HOXB8 ATP13A5 NEK9 RHBDL2
ABHD3 LGI1 NYAP2 NCAPD3 PLSCR1 DNAJB11 MOBP TNPO1 SH2D4B FBLN2 CYB561D1 EIF2S3B FAM180B FDPS TMA16 CAV2 GPR33 ZNF143 TRAJ20 LINC02914 RPGRIP1 C14orf93 NAAA LZTFL1 SPINT1
NACC2 IGLV5-45 ASPH SMAD4 ZNF780A NTPCR RPL31 IST1 C6orf118 C2orf78 FMN2 SMIM18 ADM2 CEACAM6 MICAL2 ARSF PRSS45P STK17B ACTN1 RIC8B SLC17A3 RUSC1 MT-ND1 RAB3C SLC35F4
EFCAB11 TREML4 BCL7B FMN1 TAF12 C5orf24 DCTN1 HYCC2 SLC12A1 MLPH CCDC47 CASP14 MPP1 TMPRSS4 RASGEF1A NBEAL1 UBE3D IQGAP2 PLOD3 RNF32 ZNRF1 MED7 TRIM56 C1QBP PABPN1
KANSL1L ZNF638 POTEH KRCC1 TTC17 CADPS SERPINA5 SERGEF NSA2 PCDHAC2 CMTR2 CTSV SLC25A5 RAPGEF6 UPK3BL1 ZMYM4 ZNF609 ATP6V0A1 CTNND1 MTMR6 GKAP1 LCA5 GLB1L3 ZFHX2 IGHE
NBDY TMED2 SLC5A9 NR1D2 PRR16 BTN3A3 CDC42SE1 FNDC7 SPIRE2 FNIP2 CCDC39 NELFCD PCP2 PIK3R2 NRG3 SLC6A16 OR51J1 ZDHHC2 HEXIM2 LMX1A DENND5A RGS13 SPRR2B TMEM117 ZNF35
PLEKHO1 VAT1L FAM227A ALOX15 ZNF479 FREM1 SVEP1 PRELID3A CDH12 CRISPLD2 WDR55 BAG2 ULK2 SPATS2L ACAD11 IFT52 ZSCAN29 CNTN2 TMEM59 ABHD17B CYP11A1 GSDMC SLC14A2 RTEL1 ZNF585A
MMAA C8orf76 MIGA1 ZNF84 PGM1 PFKM CCDC175 DNAJC10 TMED5 CACNB2 KLHL1 RRBP1 PYROXD1 LCE6A OMG SCN10A DNTT PHB2 OR2F1 TMEM38A GMCL1 CACNA2D1 LRRTM3 EXOSC7 CLEC16A
MYO1B UBE3B PDE11A TAFA4 CYP4A22 AIM2 PDE4D AGFG1 ABCC1 DCUN1D2 MED10 SERPINB10 MGARP KIN COG5 SPTB GDPD1 OBI1 PLCG1 FXR1 OGDH GFOD1 ARID1B SIRPG EVX2
PRKACB HSBP1 MCAM EXOC1 NRXN2 ADAMTSL3 OR52K1 TBX15 MYCT1 IGF1R BBS2 ARMH3 KANK4 GAL3ST3 ZNF311 ADAMTS17 SLC9A9 GCK OR1E1 HADH NOL3 DUSP22 GPR31 TSNAX TRBV24-1
LRRC8A EBF1 EPB42 OR2Y1 CHRNA2 SDCCAG8 GLYR1 SMNDC1 CELF6 KLRC1 SLC7A8 HNRNPA3 PXDNL KCNA5 TRAJ9 FBXO6 TRAV8-3 CES1 PIGC PRKAG3 FSTL4 ZNF655 EXD2 TMEM232 MBOAT1
TMBIM6 LMO7 SCRN3 PANK3 GSTZ1 BBS5 RAB4A DEPDC5 GCNT2 HSD17B2 ANKRD13C-DT ITGB5 CDK5RAP2 GPHB5 FAAP20 ATP6V1B2 SKOR1 METRN SH3YL1 PARP6 ARNT2 LAMP1 DZIP1L RUNX1T1 HEG1
TP53RK DGKA PTTG2 DDX19A GPHN CHN2 OPALIN PCDHGB1 ACSM3 FAM151B RASAL3 QTMAN RNF7 CHM C8orf74 MUC15 GON4L MTBP ZNF285 NSD3 ATF6 WWP2 HLA-DPB1 EEF1D NNMT
IFNA1 TBC1D8 NDRG1 CLUL1 FSD2 LRRC3B WDR64 HSD17B3 VRK3 INTU PLA2G7 REG3A TRIM4 NSMCE1 TMPO CHAF1B CREM FPR1 SEC24A KCNS1 SQLE SSR1 WDR37 TCHP ZNF665
MYEF2 PUM3 ATG5 ZNF527 R3HDM4 TNKS SLF2 ANK2 SRI CACUL1 KLHDC2 STAT1 DTL SCG5 STXBP3 PSMB3 IL7R C1orf74 GPN1 BLOC1S6 ORC2 KIF5B CLCN5 CHMP2A C9orf85
SPSB1 AKR1B1 EFNA1 SAA1 PIAS2 STK33 ZNF239 CNOT6 CD244 CEP44 LDB3 SLC4A4 CHD1L RNF17 INPP4B WDR76 MYEOV ATP1A1 LYRM4 OSBPL3 CHADL RAD50 ZNF212 LPAR6 SIRPB2
NCR3LG1 FXYD6 SLC4A7 DIS3L2 OOEP HPR LATS1 ABCC8 FOXR2 VSIG1 FUT8 RABGAP1L ATF7IP ATXN2 NEK11 IFT54 UTP18 POMZP3 VCL PCDH7 C9 TNS1 PARD6G ACACB AKT3
SPEF2 HS2ST1 NIPBL PCSK1 IL20 MYOM2 CTBP2 GARIN1B EFCAB10 HERPUD2 MUC17 INPP5B SCGB3A2 AP3B1 ACSM1 GEMIN8 CENPO ADAD1 PFKFB1 OR2T11 UNC5D WDR74 SAAL1 CDK5 TSHR
MAPRE2 SPDYE2 TBL1X RPL9 HAL ABHD1 FAM3B PNMA1 HABP2 HBP1 ACYP2 DNAJC6 GALNT11 CEPT1 PRKCI TAF7 USP10 CASP8 PROSER1 NFASC MAEA HMGN1 GRPEL2 TBX19 HEMK2
CPA5 RFPL3S SLC6A1 CRHBP OR6V1 TIAM2 ST20 EPB41L5 ST8SIA2 MOB3B DTHD1 UPF3B EP400 PDE7B AFG2A SDHA POT1 GLB1L2 PRR29 SLC37A3 SEC23A TASOR KIF1A F2 SOBP
OR2L8 SSR3 PTER OFCC1 INSIG2 FRMPD3 SAMD11 RIC3 MAFK ITGA11 ZNF93 C2orf15 VIPR2 ZRSR2 CORO1C POU6F2 RNF20 NKAP TSPAN18 STAT3 GABRE CDHR2 CCP110 LRP12 SEPTIN9
ATP13A3 DDX46 RCAN2 TSPAN2 DMTF1 NR4A1 COXFA4L2 CRIPTO KRTAP2-1 SCN1A FNDC1 FKBP7 POLR1B ZNF276 IDO1 CYTH1 UTP4 EPHA4 SLC26A5 SUPV3L1 ZNF735 ACOT8 KMT2A ERCC3 SPATA1
EPB41L3 MLF2 EDRF1 SLFN12 SSBP1 EGLN1 RLIM CPEB2 SYCP2L MYO6 BRPF3 RRM1 RIMS1 UGT3A2 ARHGEF4 TEX52 NF2 TXNDC9 CBX5 MTA3 AQR SALL2 CYSLTR2 SF1 CHST4
IGF2BP3 DARS2 CFAP52 F3 KIAA0586 ZNF618 CMTM5 HEPH SLC6A12 PTPRR TBC1D12 APOC4 DTNBP1 TNRC6B UBR5 ADCK1 CREB5 RESP18 PRELID3B C8G PAM YTHDF3 CIMIP5 SEC22B RDX
ANXA8L1 ABCF2 OGA ZCCHC4 ETNPPL SLC25A16 KCNK18 NIN RIF1 MOK COBLL1 ANXA2 MTHFS ELSPBP1 SYCP1 RGMA JPH1 INSYN2A YWHAE BACH1 CYREN IK AQP8 RUFY2 LYPD8
EIF4G3 SNX27 GPAM PLPP7 DDX17 ATP6V0D2 CFAP221 TCAIM TUBGCP5 GK CCDC179 GRIK4 HSD17B12 KRT7 NPAS1 OPCML TRAJ53 HIF1AN CTTN CLEC5A RPRD1A PLEKHB1 DSG1 ZNF664 RICTOR
GTPBP8 CMYA5 ANKRD44 METTL17 RAMAC IARS2 ALKBH6 GDPGP1 PLAT PHLPP1 HIBCH KCNJ5-AS1 FBXO11 MRPS18A BFAR CASP6 LHFPL7 CD93 PPP2R5A RPL22L1 DAB2IP NPVF GREB1L REPS2 RUNX1
HHAT RLN1 SYNGR4 PPFIBP2 ZNF730 THOC1 OR7E24 TRMT2B RNF111 TAF1D MCL1 IZUMO1 SMG6 TMCO1 CMKLR1 NT5DC3 DDX53 MNT MKS1 ALKBH8 CYP4F12 ATP6V1H RPS28 ODR4 LDB2
SAYSD1 MYO3B PTPRE GUCY2C ATG3 LRP11 FANK1 RANBP6 LYZ ING4 BMPR2 KRTCAP3 SPOPL ACSL4 EXOC8 STAU1 IFT27 BAP1 KIF20B ILKAP ASCC3 CAMKMT MGAT1 GJC3 TYROBP
PRKCQ PDGFC CLIC5 PDCD11 PAXIP1 STK17A TRBJ2-2 ADCY3 UBQLN3 POLDIP3 AGPAT5 PACRG ALPK1 SLC35E3 HAO2 UGT1A7 MPI ANKRD35 GOLGA7 HTD2 C5orf47 BAZ2B DNAAF8 ATP5F1A AXDND1
MTFR2 CROT PRIM1 EGFL6 ZNF439 ATP6V1B1 OR10V1 TUBB HARS1 PASK LRIG3 C6orf163 HSP90B1 ATXN1 TRPM7 DPP6 SLC35G4 ACOT2 ACYP1 GLYATL1 TMEM68 NPTX2 NGLY1 PPP2R2C RBKS
KCTD10 FZD6 GPD1L ZFP42 LRRC27 CKMT2 ALG10 MYH6 OR51B4 KCTD13 SERPINI1 RSRC2 WDR24 THAP2 HELB NOXRED1 UBA5 PTS CXCR2 MTREX RNF212B MELK SNX10 TNN RAB11A
SNX2 PHF19 AKR1A1 PLPPR1 ACAA2 PLEKHG1 CACNG5 PPA2 RASGRP3 RYR2 SCAI KLKB1 SERINC2 CYGB GALNT8 SAA2-SAA4 PCNT ZC3HC1 STPG4 SMARCA2 PPM1H FAM111A FBXO15 SNRPG CHN1
SWI5 GSDME TET3 GLG1 CLK1 ATP5MK CALB2 SULT2B1 TRIO ALPK2 SVIL CLTCL1 E2F5 POLR2J3 MAP3K13 FCGR3A TRBV2 CTNNA1 SPINK1 NIBAN3 TEX11 EIF3B PPP1CC IGLJ5 SLC24A1
MIS18BP1 FBH1 TMEM184C HOXC6 RERE CCNDBP1 CYP4X1 PRR15 NUP58 DUSP15 CATSPER3 LSAMP SLC25A45 EI24 MGRN1 LDOC1 OR51B2 C3 TUT4 PLAAT5 AFM TMEM260 ZBTB7C RNF227 UBN2
FBXW11 FN3K GASK1A TACC1 ST6GAL2 PTAR1 DENND2B HSD11B1 ELN APBA1 NEDD4L ACTR3C TRAPPC9 SLC38A1 GPR39 SPG21 CNTROB FAM228B NLRP10 SLC25A40 N4BP2L2 UCMA WDR19 PPARGC1A EPSTI1
ENPP4 CAMK1 NIPA1 DAPK1 NBPF12 ATL1 MRPS22 HNRNPC TASP1 COX16 SYT9 MS4A4E CPB1 ATAT1 ASH1L ZNF48 TPTE2 CNGA3 AKAP6 C2CD5 ATP6AP1L STARD3 EIF2B5 CSPP1 SIGLEC10
FAM222B ZNF320 ITLN1 TAGLN3 ZFP1 TTC33 ADGRD2 TOM1L1 STMN1 ITPR2 SLC2A3 CAAP1 KANSL3 PAIP2 LNPEP OR14A16 PDGFRA ACOT7 WASHC5 ZNF45 GABRB3 PRRC2C INTS1 GPR45 BTBD6
CSRNP1 RP1L1 RUVBL2 GRB10 EPHB6 GLYAT TASOR2 MFAP3L CNTNAP2 GRAMD1A GBA2 PPHLN1 ACOX3 VPS8 ANKRD36C BCS1L EDEM3 GRIK3 MARCOL RPP38 POLR1D PPM1F DCX CCNL2 ZPBP2
ARPC2 IL2RG LTA4H EPB41L4A LCA5L WIPF1 CAPN13 USP25 PLCG2 SELENOT PTPN18 TESPA1 FERMT1 DDOST BCL2 CPNE1 CASP9 THOC3 GALNT3 SRSF1 ARRDC3 CLIP4 MSL2 CCDC83 TTC27
WWC2 CCL2 TMPRSS3 MARCO OR2Z1 PRKD3 NMNAT3 OSBPL6 PECR TMEM245 NUDT22 DNAJC21 LINC02898 RP1 FAM120A2P PHEX LGALS12 TRIM39 PAGE5 METTL1 DUS2 MSRB1 TUBGCP3 MARF1 STYX
FLI1 CHD7 MAPK10 GAB2 CRYL1 SYNCRIP TRBJ2-3 TMEM131 ZDHHC20 OR14A2 SLC22A1 DSCR4 RPL23A DCP1A IGKV1D-43 MAP4K3 PSMD14 PPIF KIAA0753 SEH1L NHS ASAH1 SLC26A8 B3GALNT1 CCNI
AMBRA1 CHMP3 KY CATSPERE ADGRB1 DLD UACA KIF2A TPT1 SCYL1 SIMC1 WNT8A KRTAP4-11 MRPL3 TRBV17 GNE WDCP ITIH4 C2orf69 POMT2 PSMA1 AKR1D1 OAZ2 FOS PTPN2
POGZ CENPW COX11 INTS2 NT5C3A RNF214 REP15 RABGGTB LRTOMT NBN H2AC11 FAM133A SIGLECL1 FCHSD1 PTPN3 ATIC HECTD1 LYPD6B ST3GAL5 PXMP2 MTMR10 FLRT2 CAMK2A BCAM TRBV5-4
FLAD1 ITFG2 EDDM3B FLVCR1 SELE KRT2 NR2C1 IGKV1D-8 DKFZp313A047 YPEL5 SPOCD1 CAP1 HECTD4 FRMD6 CA5B POLR3E HS3ST4 NUP88 ELOVL1 SLC41A3 AADAT CCDC60 SPAG17 ZNF318 ESRRG
CHRNA7 MCTP2 SEMA3G HUS1 H2AC4 FSAF1 WWTR1 ATG12 GAS2L3 NFATC3 GML MTIF2 AP4M1 CIB4 ARF6 SNRPB SYDE2 SEMA4C SIL1 ETFRF1 IGSF21 NMRK1 RNASEH2B MTCH2 ZNF423
PTOV1 POLR3D CIBAR1 PCID2 SEC16B PCGF1 TASL REXO5 B2M CIAO1 MRTFB C21orf58 DUSP1 SHLD3 ITGAV PLEKHA7 DYRK1A CHEK2 GJA5 TBC1D14 EVI2A CWC27 ANK1 SCN11A TEP1
INSL6 ATP8A1 APPL2 ZP2 RSRP1 NSG1 ZNF213 ADPRM CUL4B RBM47 ADD1 ZFYVE9 LYZL4 RNASE12 EXT2 USP18 GTPBP3 SYNGAP1 DSTYK VPS26A ERCC8 BBS7 MRPS31 ICA1 RBM5
NRIP2 FAM9B AIF1L VCAN RALGPS2 SYNE1 HVCN1 FAM120B INTS4 LCE4A AP3M2 TRAV12-3 AATF FCRL4 QKI TAS2R43 RPS5 AHI1 GRM1 FAM193B KCNA2 ZFC3H1 ZNF722 TRPC1 TNNI3K
ZNF532 SPART GMPS STIP1 MAD2L1 KIF19 KNCN PDCL3 RAD52 COL17A1 RPS6KA2 SPDYE2B NXPE1 ARID1A NDUFC2 TTPA STAB2 KIR3DL2 PHOSPHO1 SLITRK2 GATM DDX27 CD163 ZDHHC11B PPP1R42
MAGED1 NRDC MTRNR2L12 PLCB1 CDK10 TTC28 ZNF148 NDUFS3 CSNK1A1 IDH3A CEP63 ACP5 SCAND3 GBP3 ZMYM2 CCZ1B AK5 CDKAL1 DPM2 HMGCLL1 GTF3C4 CORT ULK4 APLP2 CST9L
ZZEF1 DDI2 CLN3 CEP95 KCNMA1 KNOP1 CXorf66 CCL15-CCL14 SLAMF6 MCM3AP MED12L PIK3C3 MED17 HSPG2 TTN NRN1L LECT2 ALG14 MYL6 SPARC TLK1 HPS5 IQGAP1 KDM5C SUPT20H
NCAPG2 SFI1 GIMAP1-GIMAP5 RAB12 SUGT1 CD34 ARHGAP8 SPTBN4 UTS2B TSPAN5 DNAJC4 INO80B-WBP1 MDFIC2 MAGEC1 WSCD2 ZFP2 MYBL1 AP1M1 PKD2 ACSS3 FBXO10 PTPN9 SOS1 MATCAP2 ZNF799
BCR MIA2 PSMA4 FOXRED1 PCDHA9 GAREM1 MFSD6 NEFM CD300LB WDR93 ADGRE3 BUB1 DRC9 ATXN7 BRD7 NOS2 SASS6 SYCE2 DUXA FGL1 ELL IGHMBP2 OR4B1 PROM1 SF3A3
RABEP1 RAB3GAP1 EDN3 SECISBP2L TEX13B UBP1 NME7 MATN2 TDH RAB7B CERKL LPA DRC8 SLC44A3 FANCF ATP6AP2 MUC19 TRIP4 NCAM2 MID1 MT1HL1 NMD3 CPE PRKCZ CYP11B2
YKT6 GNAL RRN3 PHF21A PDS5A ANKRA2 PSMG2 NR3C1 CUEDC1 MTFP1 IPO8 PPIB MRM3 RTN1 EML6 DRC11 TRBV5-1 CFDP1 ACBD5 NAA11 GPBP1L1 RBM12B VAV1 RPF1 WTAP
HOXB3 MRAP PEX5L SLC38A4 CASD1 HECTD3 SLC1A3 SERP1 ZNF146 SLC20A2 TMEM35A TAS2R8 RBM17 KLHL2 ATP10B FRA10AC1 SLC29A4 PLD5 ASB1 RPS7 CREB1 NEO1 OR6S1 PLBD1 ZNF436
FGFBP2 DSP C12orf56 PCLO CLDN25 KLK11 MTFR1L HERC1 CHAMP1 MYMK ABL2 PARP4 IGF2BP2 PGLYRP3 PLA2G4C HAUS1 SLMAP RGS3 MKLN1 CLEC3A PHLDB2 FMNL2 MORC3 DPH7 IGFBP7
ANKRD53 KMO PLIN2 TDRD3 TM4SF18 UTP14C MTRNR2L4 EMSY NELL1 GANC NOP2 WDR47 ADGRG2 CLCA2 CFAP299 RGS18 SHMT2 H2AP MORF4L1 HNRNPH1 SHF GSTCD GRIA2 CFAP161 ZNF519
H2AC12 BCL2L1 TSHZ1 PTH1R PRKCB TIMM9 CAMK1G KCNK1 LYAR GCLC CNOT3 CCL15 TSC22D2 TM4SF4 MAST3 CCL4L1 MRPS21 LEF1 F5 KPNA2 TNS3 CPEB4 TRAF1 SNORC GNAT3
AP4S1 GBP1 NOP56 C14orf180 GIMAP7 CCL13 PLCD4 ZBED5 CTSO MYH8 CHRNA1 PPCDC GCM1 SLC39A14 GAPDHS GPR142 COA4 NMRAL1 BASP1 ACTL6A ZNF407 IPO5 FOXO1 PAAF1 PRR22
SLC9B2 SLC52A3 ANKRD18A SCAF11 MACO1 CCDC85A NF1 ADARB1 MRPS5 RHEB GRIP1 TMEM62 ITSN1 ZNF765 OSBPL10 DCUN1D4 MTARC2 BEND5 GSTO2 LAIR1 RUFY3 KLHL7 LMTK1 PGAP6 SH3D19
RFWD3 MAOA DNAH2 AKIP1 PIGT UBR7 SLC17A5 DYDC2 NCAN NCOR1 OAS2 TPO PIGA CBL ZDHHC22 COL22A1 ZNF208 NRG4 RALGAPA1 CCL3L1 PLD2 C5orf58 KXD1 SUMO4 LRCH3
KDM4A TC2N GTF2I GPX5 DEFB134 CORIN NAGPA NASP WDR89 EXOSC9 DZANK1 RGS20 TREM1 PTMA GFRA3 SLC2A4 MEIS1 COA7 MS4A14 CDC42SE2 EPS8 CRELD2 KDM5A PDXDC1 IGHV3-13
TTC23 MT-CO1 ASMT DTNB METTL5 STYXL2 MRPS14 YTHDC1 PALM3 CDH8 FAM107B CCSER1 EVA1A SPACA3 WIPF2 ZNF197 AOX1 TCF12 LITAF HOXD3 AFG2B FAM149A COMMD1 PAIP2B ZBED2
C5orf67 GSTA4 LLGL2 JAML KCNA1 SNPH IARS1 AKAP10 SLC38A2 PLA2G4E OLFM3 CCDC7 YY2 SLC25A46 TMEM266 GFY STK38L HLA-DRB5 CCNB1IP1 AFF3 NID2 RBM41 PLRG1 ANKRD12 NDUFC2-KCTD14
FAM89A H2AC14 C7orf25 SGK1 SIRT5 SRSF10 HTT ITGB2 MRPS30 CSNK1G3 GLUD1 EEIG2 LPXN SMIM14 VSX1 CHRNA6 WDTC1 PRDM5 ALG10B ADAM2 MYH10 DEUP1 TRIM15 CEP76 OR51Q1
SURF6 MAP2 MUC16 SLC2A11 CACNA1D TAL2 ST18 WFDC13 LILRB4 C18orf32 UBXN4 TPRKB NTMT1 SENP1 GLIS1 DEFB133 SPSB4 SORBS2 GPBP1 PSEN1 NPNT TRIM7 CCDC88A FANCC PON1
SPOP ZC3H11A HJV RALYL PARVA CTLA4 GAB1 PSMC6 MET ABRAXAS1 MYCBPAP ARMC3 CASP7 CIROZ LY96 DCAF17 ZNF268 ZNF839 ZFPM2 ZBTB16 MAK DPYSL4 TAFA2 PKP4 DNASE1
COG2 OR2B6 SRP72 IL17RD FAM174B SMIM7 ELMO1 ITGAL HTATIP2 FREM3 USP8 ATP5MG UNKL PTPRT GADL1 GPR151 PWWP2A ARHGEF11 TYW5 MS4A3 SEC23IP SPRYD4 NVL FNBP4 PPP6R2
HAUS2 GRID2 ZNF687 AMZ1 ZNF534 RPS15A KAT2B IFT43 PEX5 COPA CFTR IRX6 SUSD1 FTCDNL1 MAPK8IP3 PGM5 CCDC38 TGFB3 CCSAP TTC1 ORC6 GK3 ZFAND2B WWP1 DOCK7
FANCD2OS MIIP MYO16 VWA3B BMPR1A TYR TDRD5 PI4KB TRIM33 HEATR1 CHD4 CDC16 PSMA7 DIP2C-AS1 DLG4 CRACD SPANXB1 FMR1 GKN2 RPL27A SPAG7 CEP57 SDR39U1 MTHFD1L TRHR
SLC7A7 TTC8 UTRN ZNF506 RBMS3 UBE2U PAK1 ATOSA STAM2 ZNF382 CNKSR3 SLC44A1 LSM14A CIRBP STARD13 CEP350 TJP2 NUB1 SGSM2 IQCJ-SCHIP1 ACTR3B PDCL VANGL2 DHX40 XRCC4
PIGR CHST10 SIN3A DNAH7 SALL3 IGHV1-58 ENOSF1 LARS2 TES ALDH3A2 MAP1LC3B SNTG2 NOTCH4 MROH1 EEF1AKMT2 PLEKHM3 TAPT1 KCNT1 ANXA7 NXF1 ZNF160 ASPG KIZ ANAPC5 ALDH1A2
XKR8 ZNF736 CNOT1 ZNF671 EPB41L1 RRAS ZFYVE26 SMPD4 NID1 UBR4 SGIP1 ATF7IP2 POM121C HS1BP3 SUPT3H MASP2 CCK SPDYA NLRC5 LAPTM4A GPD1 SMG7 GUF1 COLQ ZNF266
HGD DCSTAMP ABLIM1 SPINK8 GRB14 FRMPD1 PRCP EFCAB13 SNX5 PLEKHG7 INHBA SSBP2 RPL6 FBXO9 NDUFA2 CCR3 FAM184A SUPT4H1 YLPM1 STIM1 UBR1 USP40 CCR5 TAS2R4 SEMA6B
PIK3CG DUSP10 CLDN12 VPS33B MAST2 CALM2 MYH14 NUP93 DOCK4 CHD2 LDLRAD4 RBM4 GLT8D1 C1orf185 ZNF223 SLIT3 SERPINA4 UVRAG HERC4 KLK1 TPH1 SLC35F5 TRBJ2-6 CUX1 LIPA
INA GATB PALMD ALDH9A1 HBEGF MYRFL HMGXB3 APCDD1L NEK2 ANKZF1 ZNF470 RAPGEF1 MUS81 PLPP5 C11orf24 ZNF624 ATP5F1EP2 H2BC11 GOT2 OR13A1 GALNTL5 ZNF777 DHRS2 CC2D1A ELAC2
RPS24 IGHD3-9 VWC2L STK3 ZBTB35 USP53 ASB17 AICDA SLC38A10 DDHD2 BLMH SPINK7 RPGRIP1L IFNA2 IMMP2L POLA1 PKM GTPBP6 UCP2 PMAIP1 RHPN2 ANTXR2 SRP68 HAVCR2 STRADA
TEX13D PTH2R TNS2 CHIA CLSTN3 CD300C WDFY3 ZWILCH SRP54 DOCK2 SLCO1C1 SLC25A48 MTHFD2 LRRC8D MRAS DAW1 MYH13 CASQ1 KIAA1217 CIT ICA1L FGFR1 MTM1 SCML1 HECW2
CD300LD ALG11 DSG3 PTHLH IGLL5 ADORA2A AGO4 OPN3 MBNL3 ZNF662 LRRD1 PRKAB1 KCNK4 FTMT SART3 VIL1 MYL5 DCTN4 TRAPPC10 RASA3 FBXW5 MPHOSPH8 AGBL3 CCDC51 MAMLD1
GDA CD28 CCDC200 KIR3DL1 MBIP HHLA1 PLG DOCK10 TSPAN7 OR13C8 BACH2 STX2 ARL5B PTK2 PDIA5 MED4 WNK1 SEC63 CDKN2AIP ABCG2 SIX1 SLC8A3 ASTN2 MRE11 STAU2
IL13 MIOS PAN3 FCAMR PGK1 C9orf153 GARS1 LSG1 PNPT1 IGSF3 LORICRIN DRC4 ANO8 CCR8 ANKHD1 CPNE8 NSG2 SMARCD2 INTS8 TRA2B AP5M1 CTDSPL2 NPEPL1 GTF3C3 TUBA1B
CAST LIPE RAD54B CNBP TMEM135 GALNT15 OR2T3 PDCD2 PSMF1 SRRM1 MS4A7 TAOK3 MTHFD1 BDP1 PTPN22 ENPP3 PER3 WRAP53 ZNF549 FHIP2B TENT5C BDH1 HRH2 PPWD1 POU5F1
GARIN2 VEPH1 ALDH18A1 RNF19A AFF4 INTS7 RNF139 CBLL2 STAG1 CASP5 ZC3H12C PYGO2 LRIG1 SLC26A9 CXXC4 ITPRID2 WDR83 CYFIP2 ELMO2 RPL26L1 SERPING1 H2BC15 COL14A1 MYPN ARPP21
INO80E ZFP28 BTBD8 SLC12A9 UPRT SMOX ZNF331 BPTF MYL4 C5orf15 L1TD1 KLHL23 SNAP91 PID1 PELI3 RNPEP DPYSL2 COL6A3 PACS2 EED KLK7 FOXP1 KCNQ1 MPZL2 SSB
FUBP1 ZNF350 BCL2L2 C3orf85 AGPS H3-3A LYN FETUB NEMF KANK1 PNISR NAV3 IL12RB2 XPO1 ERO1A SMCHD1 SUN1 KRT26 PFDN1 PTPRU MEMO1 NEBL RNF216 PLEKHH2 WDR49
POU2AF3 MKI67 MIGA2 GATA4 SMPX HNRNPD CHID1 MPHOSPH10 REST TBL1XR1 ZNF19 SYBU SRGAP3 THUMPD3 LRRC18 TRBJ1-5 IL9 HTR4 NME2 ARID2 MYO10 ZBTB20 ZACN TCEAL4 TRIM16L
PSG11 CYP46A1 CEP19 BNIP1 SFT2D1 MRC1 COXFA4 ERBB2 PHLPP2 BCAR3 CLIP1 MLLT3 RARRES1 EGFLAM TMPRSS5 PYM1 TRBJ1-4 ANKRD7 RAB37 PTPRO BTBD3 RBBP8 MT-ATP6 CBLB CLCN1
HRG REG1A IGSF6 RAB11FIP2 ATP2A2 ADAM10 NDRG4 TEX14 NSUN4 USP13 LGR4 TXNDC17 ADSL ZDHHC11 IBTK S100A2 GALNT14 ATP11C SLC8A1 GNG2 PSAP LGR5 SMIM9 TBXT RBFOX1
CUL5 ZNF566 ATP10D ITPRID1 EIF3M CDH23 OTUD6A AGAP1 BEST3 BTNL9 CEP85L CCT6A SEZ6L ZBTB37 NUBPL DNAI4 SUDS3 C17orf67 DORIP1 SAXO5 DNAJB6 SOFU1 SLIRP UBE4A SLC38A7
ITGB1BP1 SP100 CD82 LMNB2 RFTN1 TMEM134 DLEU1 CLOCK DBX1 LRIT1 HERC5 RNF103 RHBDD3 LPP TXNRD1 NUMB TRIM27 MAJIN SAP18 DHX29 NAP1L3 SLC7A13 AGTR1 SLX9 KITLG
PRAMEF12 PIK3R1 BMERB1 ZNF236 SEPTIN2 PDK1 STRN4 C9orf152 CLDN7 RD3L SLFN14 TLE4 BCAS3 NREP GABRG1 PSME2 OLFM4 ZNF235 GNPDA1 ZNF536 SFRP4 TBC1D23 CCDC40 IDNK MFSD1
FHL1 TRIML2 TMX4 B4GALT4 ATAD2B CLASP2 DERA ST3GAL3 UBE3A ANKRD42 RAB40B GBP4 OR6C70 ZIK1 USP22 DHRS9 ARHGEF16 ROPN1L MYO19 PEG3 PEX11G SLCO3A1 CCNT1 LMNB1 LYRM7
INO80B AR IGHD6-19 IKZF1 MAGI2 TTBK2 PCNA GET3 NFRKB LZTS2 MAP4K5 ZNF507 STC2 CEP164 SPRTN CNTN1 CTRL TMCO4 VIPAS39 INO80C IFT46 DEK TMEM212 RARS2 VPS35L
STUM AGO2 ODAM PTK2B ZNF675 TRIM64C NBPF1 PSMA6 KHDC4 BMPR1B MAEL PCDH17 HYAL2 ASB8 SEC31A TGIF1 TF PPP6R1 GAK R3HCC1 ZFPL1 TRBV7-3 SANBR HSD11B1L AMPH
GRK4 NDUFB5 CFAP20DC PCSK5 PRR30 WNK2 SEMA6A CNPY1 NUP54 MIX23 TRBV7-1 ARHGAP32 FKBP4 TLN2 TRIM37 EIF4G2 TSEN2 SCYL2 EFEMP1 EIF2S3 HSPA14 NR1H4 RTN4IP1 RTF1 GDAP1
MRPL21 TAF5L JAZF1 DHFR SFXN1 FBN3 FHOD3 CEBPZ FRMPD2 TDRD9 HENMT1 HSPA4L NLRP13 LCP1 IGHV3-21 NTM HYOU1 LZIC MCF2L PBX1 CHD8 LUC7L2 CCNG1 TMEM150A ASMTL
TMEM132B ARHGAP29 PEX11B HIBADH STK24 GOLGA6L2 ABLIM3 HELZ ITIH5 CYP2C8 IL1RAPL2 RNF170 ACOX1 TUBB2A SUSD3 TNFRSF9 ERAP1 FANCI PPP1R3D PLPBP NFS1 ZNF224 RYK TRIM66 LSM3
ZSCAN21 MINAR2 NPY CLTB CALD1 ZBTB14 KBTBD4 SDF2 DNAAF4 LRIG2 MUL1 NUFIP2 CD80 PINK1 SYDE1 IMPA1 CYP4F11 NAV2 RRP15 TUT7 MTF2 COL4A3 PPP2R2B C4orf50 WFDC11
PRPSAP2 RAD1 CD59 ZGPAT PRPF40A XAF1 PNLIPRP1 MYOM1 OR5M10 ABHD17C SLC9D1 TMC2 WDR5B LHPP VIRMA LSP1 AKT1S1 COMMD2 TMEM116 MCTS1 PATL1 UBE2B TNRC6C GALNT12 CFAP100
NNAT IBA57 ZSCAN5B AMOTL1 MAN2C1 WDR27 HNRNPLL MTERF4 FERMT2 ACCS PNMA8B SLC20A1 PRCC SLC30A5 ART1 PA2G4 IFT172 OR4D5 DHX15 SPPL3 PLS1 CA10 ZRANB2 SIRT3 RINT1
MTRF1L GATAD2A ZFAND1 ERCC2 MID2 PELI1 WSCD1 NCBP2 BAHCC1 RIOX2 VKORC1L1 EEF1AKMT3 LIMA1 SLC17A4 RALGPS1 LRRFIP2 GJB4 CRYBB3 NLRP1 NDUFS2 GRIPAP1 MT-ND4L KLHDC4 DHX37 ASTN1
CNPY2 DCAF11 ARHGAP15 PPIL4 SSH1 ZNF619 TMEM273 POMGNT1 SYNJ1 PRMT5 IGKV1-8 TOP3B SMOC1 NLGN4X OR2A14 ME2 CCL17 TGM2 RNF148 RMND5B PCDH20 CDK1 GHR C8orf58 SCML2
DAB1 ODAD2 TGFBR3 BRME1 AUH BIRC3 C5 NXPH1 RBFOX3 S100Z SNED1 SLC25A36 TOGARAM1 TPCN1 SEC31B GMPR2 KLHL42 GATAD2B FASTKD3 KCNJ13 MORF4L2 MPDZ CIRSR PLD3 FGF2
TTLL2 OR6P1 RBL2 UAP1 PDLIM7 TMEM161B ZFAND4 PEX12 UBE2L5 RELL2 LETM2 ARL8B AACS ABCA5 PIH1D1 ZNF692 CFAP418 STRN TJP1 CFAP47 AKAP14 PROKR2 PRSS2 GPD2 CAMSAP2
DPYSL3 TICAM2 CNTD1 POLE2 ZNF594 HUNK POLR2A CHSY1 USP44 RPTOR LRRC17 SNX14 STOX2 STX16 PSCA TIAM1 PECAM1 SPTLC3 C2orf42 CNTLN SLC2A9 AGBL5 ASPSCR1 IGSF9B PYDC2
C2 GNAO1 MS4A6E FKBP6 MISO1 ZBTB38 PRRG3 SNRPD3 LACTB2
